Organism: Candida tropicalis MYA-3404
Source: Gene Ontology annotations
Aspect: molecular function
Evidence codes: IEA electronic annotation

Genes annotated directly (2):
- CTRG_02805 (phosphatidylglycerol phospholipase): enables, IEA
- GDE1: enables, IEA

GO term: glycerophosphodiester phosphodiesterase activity
Catalysis of the reaction: a glycerophosphodiester + H2O = an alcohol + sn-glycerol 3-phosphate.
Identifier: GO:0008889
Parent terms: is a phosphoric diester hydrolase activity
